# ZBTB7A (zinc finger and BTB domain containing 7A) (part 4 of 4)

Organism: Homo sapiens
Source: TFLink, small- and large-scale evidence

Targets, continued:
TEX14, IK, RRP1, IL13RA1, DUSP4, PLA2G4A, MAPK1IP1L, MSRA, CDC25B, RARRES1, ALDH2, TMEM216, PALLD, TYW1B, RPL13A, INO80B-WBP1, CDHR1, SLC49A3, GPR135, MINDY3, CDIP1, NADK2, ACAD10, INSYN1, CLDN14,
ZNF804B, TOR1B, DMGDH, MAP4K2, WDR64, RTKN, RTL6, SARM1, DARS1, ALDH3B1, GPRIN2, ITGB3, TRAF2, LOC402624, MIEF2, MIOS, GARRE1, ISG15, COQ3, BORCS8, ACAT1, SMC6, TGIF2-RAB5IF, ZNF554, THRB,
ASIC1, GLUL, GOLGA8A, HOMEZ, MAP4K3, MB, PRR35, ULK2, TPRN, CMTM4, BHLHA15, CCDC92, GNPNAT1, RHNO1, COX20, JMJD8, EEFSEC, EDEM1, GHRHR, SERTAD1, DYNLT1, ACTRT3, GPR3, EIF4G1, GSDME,
GTF2H1, DIABLO, POR, MTSS1, CA14, GTF2H4, PDE8A, MTHFSD, KLK2, GALNT1, HOXB8, GGH, CNN1, PHGR1, LIN9, MIA2, SPTBN5, BOLA3, POLB, CLUH, CLIC2, CIDEC, MAML3, CCDC71, RAB8B,
S100PBP, FRAT2, PNMA2, BACE2, FABP5, DNAJC4, IFI16, USP39, ACOT1, GCSAML, PLCXD1, RAB6B, PSMD12, FOXJ1, ATG7, DGCR2, MEIG1, KLHL40, ARHGAP28, QRSL1, HOXB7, CDC5L, SCN1B, WDR4, TIMM9,
PVALEF, TTLL7, CENPS-CORT, MDH2, RINL, NOL9, DZIP3, IQCC, METTL24, EWSR1, SCAI, HES3, CEBPZ, C17orf58, CHD7, VPS26A, MGME1, CA7, SP5, RSAD1, LEPROT, SH2D5, KDM4B, ZMPSTE24, FOXI3,
ANXA4, MPHOSPH6, LRRC4B, COPS2, KIF27, ST8SIA1, KIAA0513, PPP5C, TTLL10, CRYBA2, DNER, ECPAS, MYO18B, FBXO36, SFXN4, HPD, SEMA3C, SEC14L5, COPZ1, RNF183, USP32, KCNH6, ASGR2, PRAG1, VAV3,
CLDN9, NRL, PADI2, CYTH1, ALG14, MRAS, IFT56, EIF1AX, PAQR5, EIF3B, GNG7, C21orf58, GDF9, FKBP14, CMIP, ZBTB37, TOP3A, RHOA, SLC52A2, TP73, ARTN, CD302, MINDY2, RBM28, PLOD3,
ZNF101, NEIL2, RADIL, ABHD15, SIRT4, DAB1, GLYR1, SMIM7, ZHX2, CSK, ASF1A, HDHD3, CACNG4, MICU1, SLC46A3, RAD23A, ARFGAP2, ZMYM6, COQ10B, RSPH14, PNCK, PRR3, CANX, AHNAK, SP4,
TRPV3, FASTKD5, FOLH1, ESPL1, PAX9, C2orf68, ADAM8, LANCL1, VAMP8, KIF2C, ATF4, MUC5B, ZNF136, KAT5, MTMR12, TMEM177, CDKN2B, LYPD3, ZNF148, NUDC, SAMD5, HNRNPD, RPP40, CHMP5, SLC12A6,
NPTN, TAOK1, CUL4A, PLXDC1, PATZ1, TRIM8, HSPE1, TCAP, PYGB, SUN2, EFNB3, HSPB8, MRPL14, PTGER1, COQ2, DNAH10, GJB3, PRDM2, ABHD14B, CXorf38, UTS2B, CYP2S1, MFSD2A, PKN3, TMEM106B,
SGIP1, BCL7C, RAI2, MYO5B, ATR, COX8A, SLC43A1, CUL2, DYRK1B, DNAL1, RAP1B, LPP, PPDPF, DDB1, PRAM1, ABTB1, TBL3, CDH24, EPHB6, SLC16A3, KLHDC1, HS3ST2, NCKAP1, DERPC, GBA2,
APOB, C8orf82, GPR17, TEF, CSGALNACT1, PPM1G, KCNJ5-AS1, POC5, GALNT11, BTF3, ZFP82, C20orf144, AP1M1, SPTBN4, MCM7, ERMP1, SLC22A3, RAB20, SERP1, MATN1, ALDH7A1, PIGO, ADCK1, ZNF808, ZNF410,
MTHFS, NEGR1, TAF11, UGCG, SCML1, CNP, EPHA4, COQ8B, SPAG17, POU4F1, CBLIF, RGS14, ATG4A, COLEC11, TUBB8, C1orf54, ZNF133, DCAF17, CLSTN3, ACTR3B, P2RX7, TTC4, BCAS1, TNP2, RPS25,
UMAD1, SEMA4D, PDGFA, DOK2, FAM204A, TMEM64, NEK9, POU6F2, AVL9, CYBA, WDR13, GSTA4, BBS1, BOD1L1, SUMO1, ZNF827, WASHC5, ZKSCAN1, DPP8, WDR82, FAXDC2, BUB3, IL34, SHC4, SVIP,
DNAJB14, CRIPAK, EFCAB5, GIGYF1, RNF103, HNRNPL, ZMIZ2, UBN2, XAB2, PYGO1, TRIP12, CEP97, HOXB9, CD79A, WIF1, CLDN7, SEC13, HHIPL2, CA4, ZNF529, CREB3L4, SPIN4, SMO, TMED9, JKAMP,
TMEM200C, COBLL1, CPT1A, GNPTG, WDR59, FPGS, MAP1LC3A, DNAJC21, YIF1A, NSUN5, CRCP, PATL1, SH3PXD2B, MDP1, NBPF14, OSGEP, DFFB, ATXN7, ILKAP, GNG3, USP21, MCF2L2, VMA21, SLC6A1, ACTR5,
GOSR1, CALCB, BBS12, ZG16B, DDX19B, BLMH, SERPINB6, CDR2L, CDK5RAP1, CHRNB1, TSPAN18, PBX3, SPAG7, THRSP, PLEKHG3, GFI1B, RAG2, KIF20B, RASSF3, NIBAN3, BCL2L1, MAIP1, MIA3, STK36, DUT,
SERPINA10, BLOC1S5-TXNDC5, ARCN1, DEAF1, TRAPPC4, IRF9, MTA2, KLHL20, MITF, PLA2G15, TRAPPC2, C1S, IFT57, MLLT1, CNIH1, NCR3LG1, TANK, NPHP3, BCL2L11, LZTFL1, ECE2, STIM2, CPEB1, PADI4, ZYG11B,
RCAN3, DDX59, NOTCH2NLA, RRP9, ZNF396, KCNK9, DAP, MSLN, CDR2, APOLD1, HAS2, GLIS3, SHANK1, NHLH1, FAHD2A, OSM, SON, GOLGA3, ZDHHC13, WDR83, AACS, TAP2, INTS8, ANKRD60, CENPO,
ZNF516, CNR1, THAP12, RYR1, EXOSC7, PABPC1L, PSPH, ABL1, RNGTT, ZNF688, CRISPLD1, TP53INP2, CCDC77, GOLM1, PLEKHN1, DDX3X, ASB3, VSTM4, GPSM1, EPC1, NUP214, CNPY2, TENM3, SRSF5, CANT1,
TRGV1, CTU1, TNFRSF12A, MX1, JPH1, SLC25A37, ZNF184, LASP1, ARID5B, RPL35A, FNDC4, RNF223, RTCA, NETO2, SLC9A5, ATP23, AP4S1, TMEM168, RBM43, WBP1, CCDC30, GDF1, ZNF774, VWA7, RNF11,
TTC21A, RCSD1, RNF220, C7, IFTAP, VCF1, TRBJ2-5, ABRAXAS1, BTNL9, PCSK9, DLL4, RUNDC1, PRMT9, LRAT, E2F5, PAG1, RNF40, CACNG2, NUDT1, GRB10, LRCH4, GRAMD4, MORN4, CCDC69, IRAK1,
TBC1D16, CORO1B, METTL25B, CHKB, XPO5, SPPL3, TBC1D2B, RSPH3, COA8, LIMS2, NANP, SRA1, MAP2K1, DAGLA, RRP12, BCL9, FBXO41, ZMYND15, PENK, URB1, CLCN2, CYS1, ZNF16, PFDN6, RTF1,
TMA7, MLLT10, MYL6B, ZNF630, DZIP1L, TNRC6A, TIMM50, UBE2M, HAUS2, TMOD4, NOTCH4, IL5, SULF2, SNTB1, BNC2, NAP1L3, SCMH1, APMAP, HOMER2, SYNGR2, MANEAL, LDLRAD4, UBE2Z, PHLDA2, SIRT5,
GP6, SRRT, KLK8, SLC16A1, ZFY, IGDCC3, CYREN, LOC102723971, ENTPD2, KHNYN, NR0B2, CYGB, GPR137C, PRDM12, CENPN, C18orf54, MAB21L3, MYH9, SDSL, PTPRZ1, SBNO2, WRNIP1, ARHGAP36, TNFRSF14, ZNF417,
NDE1, CHRNA4, CLCN5, RETREG1, HFM1, CORO7, GSE1, FARS2, PTPA, PIP5K1B, SMUG1, SOD1, TWNK, GMEB1, HPS1, ITPKC, RACGAP1, PIGB, TTLL8, MOV10L1, TLE5, ZER1, TFIP11, DVL1, AVIL,
APRT, ME2, LINC03040, TGFBR2, MTCL1, CERS1, CHCHD3, TMEM160, MBOAT1, CHD6, MPHOSPH9, CYTH4, SLTM, WNT6, H2BC26, TPGS1, C19orf85, NDUFA12, POLR2L, ACBD6, E2F6, CENPH, TAMALIN, DLK2, NEMP1,
ATXN7L2, ATP2B1, MICALL1, SCD, EPN3, ZNF79, DLX6, PHF11, ARSG, PTGES3, GTF2H5, IL17RD, PI4KA, ICAM1, LIG1, MUC4, WNT7B, COPS4, SLC25A13, TJP3, CAMK1, ARHGAP33, FGFR1OP2, TMEM210, PRR14L,
TKT, DNM3, RNF214, QSOX2, ELP2, ERVK3-1, ZNF704, HSPB7, NSL1, COA1, IPO5, ARMCX5, ITFG2, FGFR1, KMT5A, FOXO4, SUOX, ECHDC1, ATG14, GJB1, NDUFAB1, MRPL57, DYRK2, CLPSL2, CAMK4,
FRZB, CDHR3, CAMKK2, HTR1B, PPCDC, CASC3, ST7L, RAB10, ACOX3, CDK5, PIR, SPTLC2, PLA2G12B, ZDHHC2, SPOP, LRPAP1, TSPEAR, MYBPC2, MICAL1, BEND5, PRKD3, B3GNT3, LRIG2, PYGL, NUP205,
SAMD13, PPP1R11, EOLA1, RAB11A, LRRC47, PFN1, PDX1, PI16, NDUFAF5, ESYT3, PDZK1, KCTD2, ZCCHC24, SCP2, RPL32, TMEM139, SLC1A2, COG4, CHST14, DRC10, PNMA8A, MOV10, TOMM40L, VGLL2, SNX14,
NBPF3, FN1, PTCD1, VPS11, ZNF626, HAS3, FOXQ1, AFAP1, IFNGR1, TAC3, PTX3, CFAP97, VPS54, AGAP2, CHPF, CRB2, MFN1, PLCL1, OXCT1, CLTCL1, ZFP36L2, DENND4A, TANC1, TTC19, TRPM7,
NLGN1, ZGRF1, LBHD1, TMEM255B, RANBP17, EVA1C, CDK17, SKA3, ALK, LILRA1, DNAI4, ARHGAP5, SLC25A28, TUBA1A, TBKBP1, LANCL3, PLIN3, INTS2, UTP23, NDUFAF4, SCN4A, TRIM29, ZNF600, RAP2B, GNAO1,
GATC, CMTM8, SEC31A, MED22, PLLP, QPRT, B2M, UNC13A, NPBWR2, ATG16L2, NBPF12, TRIB2, PRKAR2A, PSD4, FRMPD1, ATP4A, CIC, GNG5, KRABD4, NCBP2AS2, NFKB1, JUN, KCTD16, MYOM2, ARL16,
PTBP2, GTF2F1, SERPINH1, RP2, SLC17A7, MEIS1, KCND2, ATL2, HACL2, PSMD4, TNS1, NPAS3, RUNX1, SDK1, MAP1A, KRT18, ZNF35, WDR36, PPP2R2A, ADORA3, PGK1, NIPAL2, PCM1, PCCA, LAMA3,
BRD3, CC2D1B, TSC22D4, ECEL1, SRP14, MAG, OSGIN1, TCF12, HMGB3, SUMO3, TM9SF1, RPP30, SRPRB, OCC1, TUFT1, SYCE1L, PRSS41, ZNF436, GPR63, DCTN1, PTPN21, DBI, SELE, MLLT3, SLC2A6,
CHCHD4, PDE4DIP, TEP1, PNRC2, ACOT9, PDCD6IP, ABCC5, MYB, SELENOI, ZCRB1, HAND2, GLDC, GALNT7, RPL10, NUDT15, COLGALT2, EBF3, HMGN1, VAX2, PRKRIP1, FBXO27, CUZD1, TMEM92, ZNF335, TSLIG3A,
PTK7, RPL10A, INTS9, SNX12, FAT2, PSMC6, AARS1, GOLGA7B, STING1, CIRBP, NARF, PDE5A, RANBP10, LPIN3, SART3, RUFY2, GPX1, PGRMC2, KTI12, DVL3, REEP5, FAU, QSER1, WDR83OS, DIO1,
CLEC16A, PRRT3, KATNA1, CSAD, FBLN2, SAXO6, ABHD12, SHROOM2, UPB1, RNF144A, CLN6, RAB8A, IGLV3-21, CS, ANXA9, DLG5, DCXR, CDAN1, PMS1, NINL, ACTR8, MED17, UBE2N, NUP62CL, NEIL1,
LMOD1, CPED1, ZNF7, PDS5A, EFNA5, USP11, FUOM, IGF2BP2, PARP14, ELAVL3, RIMKLA, SCNN1G, MRPS22, UNC93B1, CRYBG3, SP110, IDH3G, RIMS4, SACK1B, ENTPD6, PFKFB2, BCL6, CCR7, SEZ6L2, TBX4,
DACT2, MTFMT, ANO3, CPSF3, MVP, TULP2, HIRA, PARP11, PTRH1, SCAMP2, GABPB2, SBSPON, GABBR1, INTS15, TTC34, AKAP1, WWP1, SMIM12, GFOD2, RTTN, GALNT17, SLC25A27, CHD4, RPS28, BAALC,
CEP112, SPATS2, RYK, PLA2G2A, CD69, SLC38A5, STARD8, APBB3, ROR2, HSPH1, DCANP1, POGLUT1, KRAS, HERPUD2, C2orf92, SPEF2, NRXN2, C1orf56, TAS1R1, CLPX, POLD3, DHX35, EIF5, GPKOW, ACADL,
HIF3A, GGCT, CACNA2D1, SCARF1, CNOT12, FABP1, RPS27A, TCF25, CD2BP2, KYAT1, RSRC1, RORA, HSP90AB1, COPB2, OGFOD3, CTC1, KTN1, MICOS10, MMUT, CRKL, TRIM26, ZFAND6, LRCH3, MMP15, RAPGEF2,
DIPK1A, MTHFD2, TMEM238, ANLN, EHD4, DHX57, CHMP2B, SMAP1, ZBTB32, CFP, GIPC2, AHCTF1, LNX2, STK31, FAM76A, TMEM212, LAPTM4A, B4GALT1, PLCG2, CLK2, ACADM, NAE1, C1orf105, TSPAN15, CACNA1H,
ELOF1, IMMP1L, SCG3, MOXD1, H2BC11, TGIF1, ERGIC1, ERCC8, IL9R, EFNA3, TZMP1, MTX3, CRIP2, C19orf84, ALDH1L1, UST, CNGA4, RASGEF1C, ZNF681, TBXT, DYNC2I1, PCSK1N, EPS8L2, FKBP11, FN3KRP,
PLPPR2, CCNL2, ARMC10, ALDH1L2, RPRD2, C8orf44, ARHGAP15, REPS1, TSEN54, NDUFC2, ELANE, SEMA6A, MIB2, GPX4, SSC5D, ZNF507, CHMP4A, DLG1, STX4, TMEM94, H2AC4, SLC27A1, FXYD2, ST13, ODF2L,
DIPK1B, MAPKAPK5, NCOA1, SREK1, PITRM1, BLZF1, MEX3C, CIT, NMRAL1, ARPP21, CEL, NDUFB4, CTU2, UQCC1, WNT9A, RAB5C, GLMP, NOL3, UBE2Q1, SOST, ALMS1, FAM187A, FAM193B, HDLBP, RNF19B,
ITPKB, HBP1, TSPAN7, VPS26B, PDE7A, CDCA7, VWA5B2, IDE, CAMSAP2, NPFF, PIEZO2, NSUN3, F2RL3, CFAP96, MKS1, NMT2, NOMO1, ZC3HAV1, NUTM1, ARID4B, EXOC8, RSU1, PSCA, REM1, PIN4,
SUGT1, TRMT11, GPR153, CYP4F11, LINGO1, SLC31A1, SLC20A1, LIN28A, WDR46, AMER3, RPL36A, HMGXB4, QRICH1, CCDC66, ZBTB47, METTL16, NUP43, RAB5B, SOX12, RSF1, BLTP2, RASA3, EPN1, CAAP1, LRRC20,
ARSA, ZNF638, ANKMY2, MPZL2, NUPR1, IMPA1, ORC4, DPEP2, TXLNG, HYCC2, SATB1, ZNF354A, MARK4, SLC12A5, PIN1, CCND1, C1QBP, SHLD2, ZNF395, MPG, RCBTB2, CREBBP, NYAP1, ATG13, RPRM,
CHSY3, BHLHE23, SLC48A1, RFC2, TOP1MT, RNF34, TRAP1, CHCHD10, TAOK3, ECE1, MND1, SYPL2, PLEKHB1, HYAL2, LIM2, WDSUB1, MANSC1, RALGPS2, CSTF3, UBTF, PSMB6, ZNF766, CENPQ, NOP53, MILR1,
MTMR10, FAM149A, ANO6, CCDC124, ASH2L, TMEM151B, SYPL1, ULBP1, PBRM1, PDE10A, DOCK3, C1QTNF12, PRKCE, RBAK-RBAKDN, APOC1, RGS3, TARBP2, MFN2, SCAP, PNPLA1, LRRN2, TNFRSF25, ABHD1, LOC645967, GPS2,
TICAM2, DEPDC4, OTUB1, COX6B1, SEPTIN8, BANF1, QPCTL, DNAJC6, AMOT, TTLL12, CALM1, SARAF, DDX24, FGF2, MAEA, ADGRF3, TMEM260, NRROS, CD2AP, LOXL2, AFG1L, NTN1, GALC, ZFP14, ST7,
MBOAT7, MAGED2, CPPED1, GGT6, DHDDS, PALM2AKAP2, TRGV10, CFAP144, STEAP1, BBLN, EXOSC6, GAK, ARHGAP9, SMARCA5, CLN3, N4BP2L1, MYBL2, AAMDC, MXD4, ZNF202, RAB11FIP2, ACAP3, EPB41L4B, ZNF746, ZBTB17,
ZNF786, SANBR, CHRND, CENPP, LARGE2, ANKEF1, C19orf44, DIS3L, STK16, CSNK1G3, C1RL, LIX1, PEX6, PHF3, AK9, DENND1C, STARD10, XKR6, LAMA2, CHAMP1, TOX, CNBD2, TMEM65, PREPL, TRBJ1-3,
ITGB1BP2, KIF3C, SEC23A, LIPC, NEURL1B, NYNRIN, GRK2, CCDC102A, BCKDHB, BNIP1, DENND3, ARMC8, GIPC1, MRPL12, TMEM14C, DNAI7, SLC35D4, PLAC9, GREB1L, PCOLCE2, BECN1, TMEM178B, PAX5, HPCAL4, SCUBE1,
SLC4A5, TBC1D31, DMXL1, NKX2-5, EZH1, CSTPP1, SETD6, SMIM20, BAG6, NQO2, MXRA8, MAML1, MSMB, ATOH1, HEYL, NIF3L1, CXCL17, ZC3H6, ZNF404, SLC35B1, SEZ6, MTFP1, CHKA, GRIN2C, CCDC116,
DIMT1, TDP1, FUCA1, CBLN1, NKAIN1, SLC46A2, ANAPC13, SLC25A47, AIF1L, RAB40C, ASXL1, ZYX, CEMIP, IL17C, FBRSL1, ROM1, BIN2, AGPAT5, MSLNL, FBXO44, GPX2, LAMTOR1, FBXO32, EPS15, TEX15,
CFDP1, CXCR1, HSPA6, ROMO1, PRC1, HHEX, RIN1, NCAM1, DEPDC1, HFE, CKAP2L, SLC12A7, GLI2, CCND2, AMIGO1, METTL2B, ZFP91, MSN, MECOM, TAP1, ZNF784, NPEPPS, LAP3, RILP, FBXO22,
CPTP, MECP2, WDR27, SUCLA2, PIDD1, C11orf98, FDXR, GSK3B, TBCC, CST3, RHOBTB3, TIGD7, SLC7A10, TPST1, GGA3, ZC3H7A, POGK, EIF4EBP3, NKD2, CREG2, SFXN2, STMP1, MICAL3, TP53BP2, PRPF40B,
CCDC57, CCDC175, C21orf91, KRTCAP3, GSKIP, PSMD1, GAA, WDR43, MRPS35, INAVA, BICD2, SLC16A6, ARHGEF3, ACTL6B, VPS33A, ZSCAN10, FTCDNL1, CNTN1, LRP8, CASP8, KPNA4, NCOA2, PLVAP, EXTL3, SAMM50,
GPR37, ZBTB7C, DOCK4, UPF3B, TMX4, EEF2KMT, HAUS8, CEP85, TUBB2B, BTF3L4, NPC1, NCBP1, PABIR3, CMTM3, DPF3, LMO2, PDE8B, ARL11, GLS2, RAPGEFL1, C15orf40, SIPA1, NSMCE4A, TRIM17, ALDH18A1,
GH2, DSE, CFAP90, GAN, ZNF195, CACUL1, MSI1, GGNBP2, MIER1, IFT70A, FAM86B1, EPS8L1, ATP2A1, GATAD2A, CLIC1, LPIN1, POMP, TNS4, HOMER3, ZNF503, ESAM, PRMT1, EFL1, SMURF2, ZCCHC9,
USP10, PLA2R1, USP3, DSC2, HUS1, GMPR2, FASTK, NEK6, RWDD1, INIP, PRR25, EFHD2, SFT2D2, HAAO, PTBP3, TMEM161A, ARHGEF37, ACTR1A, PNISR, NICN1, EXT2, FREM2, DCHS1, SPART, LDLRAD1,
CCDC174, NUDT12, KLHDC7B, TJP1, HROB, MCMDC2, ADGRB2, EXTL1, BRWD3, RAD9A, MAP2K4, FBXO31, DHX15, SPNS3, BUB1B, PIGP, NDUFB10, RAB2A, MCEMP1, VAMP1, NECTIN4, ARMC7, PHKG2, SEC22B, SERPINA7,
CACNA2D3, DBF4B, RAD23B, MMADHC, OGFRL1, USP24, CCDC15, USP12, RPL3L, FAM241B, CLHC1, AURKA, PTTG1IP, CRTC1, TPI1, HAND1, HSPBP1, AP4E1, RANBP9, RPL4, FYTTD1, GPIHBP1, PDCD6, NPY1R, CEP44,
NBPF19, HOXD3, TSPAN5, FAM32A, MDGA1, GABPA, ESYT2, ACOT8, UBTD1, TDH, SRBD1, AK3, SACK1C, TSHZ3, SLC45A3, EIF2B4, ZNF668, CLIC3, EXD3, THSD4, TSPAN6, RPL39, ATG9A, SGSM2, ANXA11,
AARSD1, IL4R, VDAC3, LCTL, BLCAP, KDR, CDC27, AS3MT, MPP3, KRABD2, SCARA5, UNC45A, CNFN, DHX16, LRP6, SLC22A4, KSR1, THOC5, TMX1, GPR157, HBG1, RGP1, TSPAN14, ROGDI, SIRT6,
TCF7L2, CCT2, TNK1, HNRNPH1, CD3D, URI1, ARID1A, RBAK, CLDN2, RABEPK, GCSH, ODAD1, TNFRSF11B, MYT1, HIVEP2, ZDHHC23, NUAK2, GSTM2, SNED1, RSPO4, MMP9, FGA, RMDN2, CCDC97, BAG4,
HPX, MUSTN1, GNPTAB, NUP188, SPACA5, TMOD3, XK, DPF1, ZBTB7B, NKX6-1, SOAT1, HTR7, PYROXD2, RAB9B, SET, LFNG, FSD1L, DDX42, PARP3, CFAP43, S100A10, PPP1R9B, PSME1, HAGHL, ABITRAM,
BAK1, ZNF805, GBX1, METTL25, NUP93, ZNF677, ZNF543, TATDN1, TMEM68, LYRM7, SFT2D3, RPS6KA2, MDFI, EPG5, BOD1, SMIM22, GPN2, PCF11, SH3BP5, SPATA6, YTHDF2, NEK3, TNFRSF18, CAVIN3, EEF1A2,
ZNRF3, METTL3, FOXL2, DERL2, RDH14, LGMN, RFESD, ATP1A1, JAK2, MED4, ANKRD31, DDX21, MOCOS, DUSP12, RFFL, SHKBP1, NFKBIE, TPRA1, WDR70, CYP51A1, PLTP, TRPM4, PTPN11, PTPRK, IL1RAP,
ENTPD4, MEF2B, SFXN3, H1-10, TXNL4A, SMIM10L2B, HSPB2-C11orf52, TBX6, FBLL1, MGA, NDUFB7, SPTY2D1, STK39, CPNE2, TMX2, TPBGL, IL12RB2, EFNB2, ERCC6L2, ADGRG6, FGF17, NCAPD3, RTL8B, ZC3H13, OSR1,
AKT2, TECPR1, UBAP2, ATP6V1G1, RNASEH1, NEK1, DCUN1D3, MLNR, C1orf35, ETV6, SIL1, ZNF705A, NDUFS6, HNRNPAB, AANAT, SLC26A6, MET, LPGAT1, SLC18A2, SURF1, JPH3, DNM2, TNIK, SLC38A7, NKAIN3,
CYTH2, DNMT3B, EML6, GDE1, CD83, TRIOBP, PUM3, EIF2B2, GTF2H2C, ZSCAN31, ONECUT2, ORC1, TAB2, LOXL1, SOX18, HDHD2, ZFP62, ASNSD1, RNPS1, SOBP, AFAP1L2, CBX2, FAF1, CTDSPL2, NFATC2IP,
PHYHIPL, DBNDD2, SBDS, CLINT1, ENO4, ZNF211, CORO6, TBR1, EML3, EXOC3L1, OLIG2, HMGN2, NBL1, TBC1D12, WDR20, SRRM5, CERS6, MRPS7, ZNF780B, HIC1, COXFA4L3, PDAP1, NDUFB6, RTN2, AP1G2,
COPE, GLMN, LSM3, TRIL, RILPL2, MEST, MYO9B, RNF4, ADAMTS3, CELF3, TMEM240, TMEM223, MGAT3, LRRC55, SULT2A1, SLC37A2, OTUB2, WFDC2, THBS1, CDC20, FIBP, MTFR1L, DNAJC11, ALOX5AP, TWSG1,
MORC2, KPNB1, C8G, PCDHGC3, LRRC40, CTNNBIP1, ANKIB1, SHPK, TRIP11, PRPF38A, ISLR2, FAT4, FAM53C, TSR2, AOX1, YOD1, RP9, BCAP31, PLAA, TLR9, RNF217, GALT, RAMP1, SLC44A3, NIBAN2,
DENR, ZC3H3, TAF5L, GPBP1L1, THEM6, ESPNL, PATL2, SORCS2, SQOR, LMBRD1, APC2, DUS1L, OGDH, DXO, HSPB6, ANKRD35, ZNF593, IFNAR1, UBXN4, PLEKHG4B, AHDC1, LIMS1, ADCY9, MED13L, SOS2,
MSANTD4, NSD2, P2RX6, CHST1, DLEU1, GASK1A, RPS10-NUDT3, AGPS, CDKN2D, TXNDC12, ART4, MCRIP1, PRDX2, AKAP7, LARP4, TRAM1, HPCAL1, LPCAT3, AKAP8L, CNTRL, ZNF511-PRAP1, USP36, SPRED1, CFAP58, ARL1,
ERLIN1, GAPDH, LY6E, WDR45, PSMB4, EHMT2, ZNF334, KLHL21, ARPC1A, ASRGL1, ZPR1, PEAK1, CRIM1, ERBB2, TCN2, H2AX, CHCHD7, H2BC12, FMNL2, KLF6, GPR146, LATS1, LPXN, ISYNA1, SUGP2,
RNF135, CCNI, ZNF70, ALS2, NT5DC4, SLC35B4, NDUFV1, BEX4, AXIN1, PRR4, GPNMB, PTCH1, ATP5PD, OSGIN2, PXYLP1, KDM5C, EPHB3, TTC12, IAH1, BMPR1B, TECR, UCK1, RALY, HNRNPF, TNS3,
OAZ2, ANK2, IGFBP2, PPAN, WASHC2C, ARHGAP12, SETX, UBXN2A, LSM2, DUOXA2, H2AC20, ZNF449, SAPCD2, C5orf22, SARNP, NR5A1, NACC2, CFAP53, USP30, CARINH, THOC3, C8orf76, INPP4B, NIPSNAP1, SUMF2,
DNAH2, ZBTB2, ZFP36, DUSP3, PEAR1, CADM4, CDCA7L, PPEF1, BCAT2, RAD50, TMEM219, CPSF4, ADRA2C, SENP3, TRBJ2-6, GNPDA2, SLC16A13, SH3RF2, IFT22, MIMS1, RABGGTA, CTR9, KLHDC2, MS4A6A, S1PR4,
GCK, TMEM254, MAT2A, TST, EIF2D, GLUD1, NAA15, OPN4, TENT5D, NR6A1, ZWILCH, HGFAC, LRRC9, FBXL20, METAP2, SPI1, ETS2, JAKMIP1, SHCBP1, NAA38, REXO1, HERC5, ATP5ME, TEX53, MAPRE1,
HDAC6, IGHMBP2, HSPE1-MOB4, PNMA3, KANK4, C1orf50, CCDC134, TRIM68, ZNF232, DNHD1, ZNF613, FGFRL1, ANKRD13A, IRF2BP1, PDSS1, CHID1, DOK7, TACR2, HK2, CHKB-CPT1B, ETV3, MACROD1, SERAC1, TAF8, PEX13,
RHOG, FAM222A, SYP, TRMT61A, CLIC5, WDR41, RIN3, RASSF4, ACCS, SLC1A5, DYNLT2B, MMP25, HSD11B1L, POGLUT3, KCTD5, CEP170B, HAUS3, ZBTB21, TMEM181, RTEL1-TNFRSF6B, COXFA4L2, CENATAC, WDR73, ING1, LURAP1L,
ACAD8, RCOR2, CPAP, MGAT5, GNPDA1, PUS7L, PGM3, WAPL, GPR20, FAAH, WARS1, WDR6, NFKB2, DDOST, BBS10, DNAJC25-GNG10, NID2, CKLF, XPO1, GDF6, CPSF4L, VASN, TATDN3, IL11, GYS1,
EIF4EBP2, DCLRE1C, ZNF792, RAD51C, TRGV8, ANKRD37, DHH, NENF, CYP20A1, FUBP3, ADRM1, PGAM1, TNNC1, GUCY1A2, SLC25A32, SLC30A3, RRAD, ITSN2, USF1, DNAAF8, PEA15, NAT1, UBE2R2, PRLHR, MPV17L,
TSNAX, TRMT5, DUSP8, UBE3B, N4BP2, SMAD7, TLCD4-RWDD3, UTP4, PITPNM3, ODC1, RPS19BP1, TRAM2, FHIP1B, OGFR, LACTBL1, TRABD2B, ACSL3, SGSM3, ATE1, TOLLIP, LGI2, PLEKHH3, CELSR2, CFAP74, DHTKD1,
RPL3, KRT13, PIGBOS1, CTSW, MOGAT1, CRYBG1, LIMA1, SLC38A6, PDZD2, SLC25A25, DMAC2L, RNF14, CBLC, RNF168, TRAPPC10, IGFLR1, MARCHF4, H6PD, LONP2, UBXN7, LRRFIP1, TSNAXIP1, GRIN2D, ETAA1, CETN1,
SCAMP1, ABT1, BEND4, KIAA1328, ANGPTL8, DTYMK, MYBBP1A, CALM3, EIF3M, AK7, PALS2, ZFYVE9, RBM7, ESPN, SDC1, PTGS2, PDRG1, RPS12, ITPRIP, GRIN2B, PLP2, ZNF706, RNASE8, EPB42, B3GAT2,
MOB1B, RUSF1, FANCI, HAVCR2, CTDP1, SPMAP2L, TCEAL8, ADAMTS4, PRDX6, S100A4, CGNL1, UBE2E3, MAP4, CDKAL1, RRBP1, REX1BD, ARF3, ISL1, HEG1, LRRC36, KLHL28, CCDC127, GTF2IRD1, ZNF621, PRRG4,
B3GALNT2, CIPC, PHYH, NXPH3, USP37, GPR19, TMEM203, LANCL2, PANK4, FAM117A, MIPEP, FASTKD3, C1QC, ZNF768, SLC25A19, SHISA8, ZRANB3, CYB5D1, LEFTY1, DCUN1D2, ZCWPW2, TXNRD2, PHTF1, SLK, JAG1,
NFAM1, GMIP, CCDC33, POLR2E, RAG1, RWDD4, WDR18, NXPH4, CEBPD, RNF139, MC5R, GALR3, TEKT4, SEPTIN10, RPF1, SH3BP2, STXBP2, PPM1D, PTBP1, SNX3, HAUS5, IL12RB1, C1QTNF6, TRPA1, IL40,
MXRA5, B3GNT8, RPL37, ACHE, WNT2, SSC4D, SYNJ2, CAPN2, S1PR2, RABAC1, DNAJC28, GLOD5, PCGF3, NTN4, ILF2, HDAC3, ZNF711, PTGDS, KCNK7, LEMD3, NSD1, ATG9B, TRIM67, ATP8B1, CKMT2,
SAXO5, LILRB3, HSP90AA1, MLLT6, AMZ2, RHBDD3, BTG4, NCOA7, FANCC, TMCC3, VPS39, POU2F2, ZNF594, ZKSCAN5, NFYC, PILRA, C2CD4C, TOX3, GNG13, FERMT1, CLDN1, TMEM192, WDR3, NINJ1, CTF1,
SRGAP1, IGSF8, YPEL5, LTBP4, TSC22D1, ADAMTSL3, ZNF391, PPP2R3A, NR2C1, ASB1, BORA, SLC27A2, SEC61A1, ITGA1, AFF4, DUSP11, SNCB, PRPF6, SEPTIN7, PRXL2C, PHLDB2, SLC30A4, SYNC, MYL11, MAOA,
UBE2V2, CDKN1B, MYCBP, FYRD1, FBXO43, RSL1D1, ADAM23, UBN1, WNT10A, STARD9, ETS1, ARHGAP42, GPSM3, PRNP, DUSP16, GPR176, DENND5B, ILDR2, CELA3B, SLC4A3, SMIM30, DIP2C, MTCH2, MIS18BP1, CYTL1,
CR1L, PTPRN, C9, BLTP3A, LSS, CDK2, TMEM250, RAD18, IGLV1-51, MISP3, TUBG2, KLF11, CDH2, MICOS10-NBL1, KIZ, MRM2, MAFK, TRIM44, ZFAND2B, GYPA, NUP210, ATL3, OTOP3, TMEM51, PFKFB3,
PANK1, NAPA, LGALS2, GSAP, BRAT1, FAABTP, KRT86, PKDCC, OCA2, TMEM25, ADCK2, DYNLT4, KANSL1L, ZNF267, PPP1R27, SIAH1, TNIP1, NUCKS1, ARL2BP, CRPPA, SZRD1, ANXA2R, MGST2, FAAP24, TMEM132E,
RASSF10, EPB41, GPATCH11, SELENOS, SLC25A14, L3MBTL4, TXNDC16, CBLN3, SPATA2, JAK3, EGLN1, DLST, GDPD1, LMO7, QKI, ACP5, RIPK3, AGTR1, TRIP6, HTATSF1, FRY, RPRD1B, GSDMD, BCR, INPP1,
PPIL2, CAD, PNPLA3, TBCB, CLBA1, FBXO2, GALNT13, PHC3, ELOB, ACP2, MASTL, SH3BGRL, SLC25A30, TMEM121B, S100A5, DPY19L2, CEP72, CARS2, IGLL1, MYMX, ZNF426, POLN, CCRL2, ETV4, AIMP2,
DTX3, IL17RA, WNT5B, MYL10, COPS6, TMEM170A, RALGDS, WDR75, TENT4B, MST1R, CCDC160, LRRC8C, RPN1, PCK1, AGPAT2, ZNF319, CXorf58, WNK2, GEM, PML, SSR1, VPS18, PPM1N, SLC35G6, GUK1,
SNAPIN, RAB18, GLTPD2, CRBN, ANO5, DDI2, ZNF581, GAB1, SMOX, MAP4K5, SHANK2, ZFAND2A, CDC6, KBTBD4, CCAR2, DNASE1L1, RFLNA, RTL10, PRAF2, GPR137B, KCNMB4, PROSER2, PODXL2, SIDT2, ANKRD6,
ACOT7, TMEM74B, SMARCAL1, TRIP4, ABI1, CCDC185, HINT3, KRABD5, DUSP15, AP1B1, TTLL4, SLC25A46, EHD2, AP1G1, CFAP206, KIAA1671, MOCS2, KCNK17, RRAS2, NDFIP1, TMEM126A, MNMIP1, RASL10B, RNF166, TYW5,
ZCCHC14, ATP8B2, MSRB1, ALYREF, TET2, OSBPL2, PLEKHF2, METTL23, MOAP1, ORAI2, CALHM1, RAB3IL1, TSPAN2, TUBE1, SENP2, GALE, CD33, GPR39, CIAPIN1, ARHGDIA, PIK3C3, RASL11B, RAI14, SEMA3F, L1CAM,
SLC29A1, RWDD3, TRNT1, HIVEP3, UBE2G2, EVI5, GMPR, GMPS, ZNF549, TWIST1, TMOD2, JMJD1C, TFCP2, COA7, CDKN2C, MCAT, REV3L, NUBP1, CATSPERD, BMAL2, SSR3, KGD4, DENND10, HPGD, ECSCR,
OSBPL9, CDC50A, ZNF764, LRRC57, PDHA1, EXOSC5, JADE3, SGPP1, ALKBH4, ELK3, IER3IP1, VAPB, SLC6A19, MOSPD3, EIF2A, SEC63, TBC1D7, CRAT, MXI1, CNOT6L, MYO5A, FOXF2, SMARCD3, ITCH, CSMD3,
MRPL45, PAPOLG, TMEM52, PLK4, INAFM1, LPAR5, PRPF40A, ACYP2, SERPINF2, CDCA5, UNC13D, PRCP, TLE4, PPP1CC, ZNF689, GPR83, SMTN, DPH6, DLGAP3, CCDC39, ZCWPW1, VWA1, CXCL12, FAM53A, PSMC3,
LBH, NFKBID, ACACB, ZNF81, BDH1, SIM2, VSIG2, AFTPH, EFHB, ZNF699, LUC7L, FOXN4, FMO5, SCAF1, HSF4, GRHL1, NKTR, ZMYND10, RNF31, HTATIP2, RBM8A, TMEM232, ARV1, ACLY, APOC3,
PPM1F, PIWIL4, PRELID2, SLC25A53, MLXIPL, TTLL3, VWA3B, HEXIM2, SNRPD3, IER2, CEP95, TMBIM4, NFE2, ZNF564, KRT19, MAF, PDPR, RORB, VIRMA, SERBP1, QDPR, CBLL1, CNRIP1, HPS6, NBN,
PIP4K2B, HIC2, SMC1B, CROCC, MAGEA1, AFAP1L1, HELQ, KDM1B, EIF5B, KCNK12, RETREG3, HES2, MAEL, COA5, DEPP1, PAK4, MAST3, BCL7B, WWOX, RO60, CWF19L1, IKZF4, KIF19, AAR2, IL15,
ZNHIT1, KDF1, PTPN4, SDC4, ZKSCAN2, AFP, AIFM2, CELF6, TUBB1, NXPH1, IMP4, ASNS, DLD, ZNF276, CLPB, MUC3A, ANGPTL2, DYM, EIF3F, PARP1, ZNF33A, MOSPD1, RAB27A, DTWD2, WASF2,
TBC1D19, SEMA4G, PRDX5, LACC1, PLXNB2, ZNF484, FIGNL1, AJAP1, PKLR, LRRC74B, IGF1, DRC9, BRD3OS, CAMKK1, SLAIN1, ANTXR2, H1-2, PPP1R16A, SORL1, FARP2, DEMA1, HTD2, RRM2, AHSA2P, ADAMTS12,
KLHL23, OSTC, APBA3, PLEKHA3, FAM241A, FCRLA, HSPA14, PITPNM2, AKIRIN2, APC, ALS2CL, ATRIP, PKNOX2, CERCAM, SPESP1, ZNF800, CECR2, PRSS35, ERAP1, MTIF3, RFX5, HBZ, NEDD4L, ETFRF1, IGFL4,
CDX1, ERMN, EMC10, TNNT3, COMMD3-BMI1, GRM4, DUSP14, MAP3K10, C5orf47, TCF19, HEATR1, SMARCC2, LAMTOR3, TAF4B, CYP2W1, MFSD6, GRM7, PTDSS1, ACAT2, POLRMT, SENP3-EIF4A1, P2RX5, BCL3, HIRIP3, ARHGAP31,
LIPE, C9orf85, RTN4RL1, NPAS1, MKRN2, ELP1, SIX4, PKNOX1, GABARAPL1, INSM1, MEMO1, M6PR, NABP1, H1-5, CCDC91, FARP1, IL10RA, CDKL5, SLC9A2, PRPH, KDM4A, PTH1R, PRPF39, BABAM1, PPP1R13B,
IGSF11, LRRC4, RYBP, ACOX1, SUV39H2, C19orf67, ATG2B, CA2, MAP1LC3B2, TMEM132B, SLC39A1, ZNF566, TNPO1, TMEM198, RIOK1, CAMK2G, EVI5L, THPO, TRIM32, LRRC7, CLEC2D, TMEM129, ACKR2, ALDH1A2, CPZ,
TAF1, CLDN15, PECR, SPATA13, ITM2A, CDK16, SOX5, DCP1A, IFT46, STX5, PLK3, HABP4, FKBP9, RGMB, PLCD3, GABRB3, TPM3, FAM174C, GRIN1, CCDC82, PLXDC2, HLTF, AMOTL2, GADD45G, GLCCI1,
CA12, RAP2A, ACSF3, UGGT1, CREM, HADHA, OLFML2B, GPRIN3, MINDY4, HSPA12A, BET1, CARMIL3, DECR1, CNTNAP2, ARID3A, RELA, APOBEC3H, PIGF, TEX30, FAM221B, MRPL36, MRFAP1, ZNF526, GRIK4, SEC24C,
CFAP45, FHIP2A, KAT6A, ARPC1B, ADGRE2, MSI2, SHCBP1L, MED16, P2RY6, LIMCH1, TMEM205, CA11, LUC7L2, ADPGK, CX3CL1, MTRR, NDUFA7, SPACA6, IL10, ATP11C, CACNB3, NDC80, ING3, PABIR2, RUVBL1,
LSR, FAM124A, TES, DYNLL1, MZB1, SLC7A9, ZNF611, FFAR4, ADAT3, MRTFA, SLC15A1, PARN, ACO2, GATB, CCDC22, CTSA, TRMT61B, MRPS26, EAF1, HCRTR1, ODAD3, TOMM7, ATF7IP, POLG, PLCB1,
DPM3, TCF15, TIPIN, HOOK1, DDX56, RPS3, ZNF597, SRSF1, MCPH1, THBS3, PRR15, KIF17, STX2, TRMT1, CEP68, UBE4A, C5orf24, DNPEP, ZNF3, SEC23B, GALM, SNU13, ZSCAN20, EVPL, CACYBP,
MPDU1, PPP2R1A, DUS3L, GALK1, CITED2, PHIP, COL18A1, TMEM267, KAT7, SLC5A6, GNAS, COX6A1, TDG, CARF, GDAP2, INS-IGF2, UNC5CL, SDK2, PSIP1, ZNF500, HOOK2, LRR1, PHF13, HOXB13, DNASE1,
DOK6, TTC17, FAM120C, SECISBP2L, PAFAH1B2, CHMP2A, RNF152, HOXB6, SETD4, DMWD, PITPNC1, CHTOP, SLC46A1, UQCC6, CNNM4, ATP5F1C, SAP30BP, HERC3, DENND2B, EXPH5, DOLPP1, PHF23, MAL, ZCCHC12, FASTKD4,
CHN2, ADD3, NOM1, CNNM2, FRMD3, PPP1CA, APOL4, GPRIN1, U2AF1L4, METTL17, ZNF575, ING5, LSM14B, ING4, NKIRAS1, CSRNP3, NRBP1, RNF169, TSR1, RAX2, CSF1R, GMCL1, PGAP3, RUNX3, DDX43,
FLNC, TMEM72, ZNF540, RPL17-C18orf32, TMEM9B, CHD1L, BAHD1, PRUNE2, MYBL1, STRN, ZBTB45, CHD1, DRICH1, STAG2, CYB5R3, SLC23A1, NCK2, WARS2, ADSS1, IGSF22, ATOSB, LHX6, FBH1, ZC3H8, ANKRD65,
ITGB4, URGCP-MRPS24, EED, ADAMTSL5, PC, C2CD2L, SLC22A31, CC2D1A, CLEC2L, RPL18A, ITPKA, C22orf39, KLHL35, CARTPT, GOLGA5, MYDGF, USPL1, SNRPA, CARD6, ARFGEF1, TUSC1, ZNF521, CBX7, ZNF302, IFT54,
ZNHIT3, TOMM34, HASPIN, KCNJ14, FAM171A1, PLEKHJ1, ERMAP, BMS1, LRIG3, IFT88, TEFM, CCBE1, DYNC1LI1, TRGV2, HAUS4, NSFL1C, OSTM1, CXCL16, PIGY, ABHD10, KCTD12, POU3F2, GNPAT, MT2A, DYRK1A,
NACAD, NKRF, PLIN5, ZZZ3, ZNF518B, ACVRL1, GCNT1, TMEM79, TMEM37, NPM1, EIF4E2, DCP1B, NCF4, APOM, KIFAP3, DKC1, GRK5, CEP170, CEP290, RAB4A, ZNF324B, ACSF2, NPAT, LCN10, STXBP6,
PPP1R18, CKAP4, SPATA20, IL19, CFAP221, GGPS1, BIVM-ERCC5, CDH1, NELL2, PSMG4, LNP1, ZDHHC22, FBRS, CISD1, SLC35A4, TDP2, TMED1, TWF1, NDUFV3, GPT, GABRE, SNCAIP, TRIM7, C1QL4, CARS1,
SH2D3A, HEATR5A, RPL26, LCORL, BMP2K, PUS10, UBE2K, ZXDC, CHMP1A, BPGM, PDSS2, DUS4L, CNPPD1, DOK4, DENND4B, VEGFA, ZNFX1, BAX, KRT3, PLPP2, HSD17B14, GZF1, ZNF253, SLC25A38, P4HA2,
RPS19, MAGI2, JRKL, PCDH9, RPSA, SPATS1, ZNF407, NFATC3, SLC41A2, SESN3, APOC2, CIROP, RETSAT, CTNNAL1, FAM50A, RBM39, CCDC125, MAN2A2, HEATR4, SMIM10, PLEKHA7, RRAS, GPC3, ATP2B4, STK24,
H2BC15, ZNF488, MCRS1, TRIM61, WDR77, OTULIN, GATA2, MAFF, NRBP2, SPRY1, CFL2, SOCS6, ASTL, NAAA, AVPR1A, GRPEL2, CORO1C, CSF3, F3, KRI1, TINF2, SKA2, RXYLT1, PGBD1, TEX19,
TUB, ATP2B2, SPON2, DPH7, DOCK9, SPECC1L, NOVA1, RNF7, APLNR, TRAPPC3, SLC17A5, IMPDH1, SCPEP1, ASAH2B, KIF1B, CHRNA5, SMNDC1, NCDN
